Organism: Danio rerio
Source: Gene Ontology annotations
Aspect: molecular function
Evidence codes: IBA biological aspect of ancestor; IEA electronic annotation

Genes annotated directly (2):
- sdsl (serine dehydratase-like): enables, IBA
- srr (serine racemase): enables, IEA

GO term: threonine deaminase activity
Catalysis of the reaction: L-threonine = 2-oxobutanoate + NH4.
Identifier: GO:0004794
Synonyms: L-threonine ammonia-lyase (2-oxobutanoate-forming); L-threonine ammonia-lyase activity; L-threonine deaminase activity; L-threonine dehydratase activity; threonine dehydrase activity
Parent terms: is a ammonia-lyase activity
